TRAIL binding
Gallus gallus, Gene Ontology annotations

Binding to TRAIL (TNF-related apoptosis inducing ligand), a member of the tumor necrosis factor ligand family that rapidly induces apoptosis in a variety of transformed cell lines.

Identifier: GO:0045569
Synonyms: Apo-2L binding
Parent terms: is a protein binding
Aspect: molecular function
Evidence codes: IEA electronic annotation

Genes annotated directly (2):
- TNFRSF10B (tumor necrosis factor receptor superfamily, member 10b): enables, IEA
- TNFSF10 (tumor necrosis factor superfamily member 10): enables, IEA
